Hnf4g (hepatocyte nuclear factor 4, gamma)
Mus musculus, TFLink, small- and large-scale evidence

Targets (1378):
2010106E10Rik 2200002D01Rik 2310057M21Rik 2610021A01Rik 2810408A11Rik 4833439L19Rik 4933427D14Rik 9130230L23Rik A1cf A830005F24Rik Aars2 Abat Abcb4 Abcc3 Abcc6 Abcd3 Abcg5 Abcg8 Abhd14a Abhd14b Abhd15 Abhd16a Abhd2 Ablim1 Abr
Acad9 Acadm Acap2 Acat2 Acat3 Acbd4 Acot12 Acot4 Acot8 Acox2 Acp5 Acsl1 Actr2 Acy1 Acyp1 Adap1 Adcy3 Add1 Adgrg7 Adprm Adtrp Aen Aftph Agrn Agxt2
Aimp1 Ak2 Akap10 Akr1b7 Akr1c14 Akt2 Alas1 Aldh16a1 Aldh3b1 Aldh9a1 Alg11 Alg14 Alkbh3 Alkbh7 Aloxe3 Alpi Ambra1 Amfr Amn Ampd2 Angptl8 Ank3 Ankrd13c Ankrd37 Ankrd40cl
Ankrd54 Ankrd9 Anks4b Anp32a Anxa4 Aoc1 Ap1ar Ap1g1 Ap1m1 Ap2b1 Ap3m1 Ap5s1 Apba3 Apbb1 Apbb3 Apob Apoc2 Apoc3 Aqp1 Aqp3 Aqp8 Arb2a Arc Arcn1 Arf4
Arfgef1 Arhgap27 Arhgef16 Arhgef18 Arhgef26 Arid1a Arl1 Arl6ip6 Arpin Arrdc4 Arsa Arsg As3mt Asah1 Asah2 Asic3 Aspdh Atat1 Atg2a Atg4d Atg5 Atp13a1 Atp5f1b Atp5mc3 Atp6v0a1
Atp6v0d1 Atp6v1a Atp6v1e1 Atp7b Atpaf2 Aunip AY074887 Azin1 B3gnt2 B3gnt3 B4galnt2 B4galt4 Baat Babam2 Bach2 Baiap2l2 Baz2a BC016579 Bcat2 Bcl2l15 Bco1 Bco2 Bcr Bend7 Bid
Birc3 Blmh Bloc1s2 Bmal1 Bmf Bmp2k Bms1 Bnip3 Bok Borcs6 Bpnt1 Brd10 Bri3 Brip1 Brpf3 Brwd1 Bsdc1 Bst1 Btbd2 Btf3 Btf3l4 Btnl2 Btnl6 Bud13 C1rl
C2 C2cd3 C8g Cab39 Cacul1 Camk2d Cand1 Cant1 Capn8 Card14 Carhsp1 Carm1 Cast Casz1 Cbl Cblc Ccdc126 Ccdc50 Ccdc57 Ccdc71 Ccdc87 Ccdc97 Ccnk Ccnl1 Ccnyl1
Ccs Ccser2 Cct3 Cct4 Cct6b Cct8 Cd160 Cd302 Cd47 Cd81 Cd9 Cdc26 Cdc27 Cdc37l1 Cdc42ep5 Cdc5l Cdca3 Cdcp1 Cdhr2 Cdhr5 Cdk16 Cdk5 Cdk5rap1 Cdkl1 Cds2
Ceacam18 Celsr3 Cenpa Cenpu Cenpv Cep170b Cep57l1 Cep89 Cerk Cers2 Cers6 Ces1e Ces2a Ces2c Ces3b Cfap61 Cfap74 Cfb Cflar Cgref1 Chac2 Chchd7 Chd1 Chd2 Chdh
Chka Chmp2b Chmp6 Chp1 Chp2 Chrna2 Chst8 Ciapin1 Cideb Cimap2 Cisd3 Cit Ckmt2 Clcc1 Cldn15 Cldn2 Cldn3 Cldn7 Clec2e Clec2h Clrn3 Cnksr1 Cnpy1 Cnst Cntn2
Commd2 Copa Coro1c Cox16 Cox19 Cox7a1 Cpd Cpeb2 Cpox Cpsf1 Cramp1 Crat Crb3 Creb3l2 Crebzf Crip1 Cript Crnkl1 Cry2 Crybg2 Csnk1d Cspg4 Cth Ctif Ctnna1
Ctns Ctsa Ctso Cttnbp2 Cul4a Cxcl11 Cyb561 Cyb561d2 Cyp24a1 Cyp27a1 Cyp2b10 Cyp2c29 Cyp2c55 Cyp2c65 Cyp2s1 Cyp3a11 Cyp3a13 Cyp4b1 Cyp4f14 Cyp4f16 D2hgdh D5Ertd579e Dab2ip Dao Dcaf10
Dck Dclre1a Dcp1a Dcph1 Dcst1 Dctn4 Dctn5 Dcxr Ddhd1 Ddit3 Ddost Ddr1 Decr1 Dedd Dennd6a Dgat1 Dgcr6 Dgkq Dglucy Dhcr7 Dhrs1 Dkk4 Dlat Dmac1 Dnaaf4
Dnaaf5 Dnaja2 Dnajb11 Dnajc13 Dnajc22 Dnajc24 Dnajc25 Dnajc28 Dnase1 Dnm1 Dnm2 Doc2g Dock7 Dop1b Dpf2 Drc10 Dsc2 Dsg2 Dtx3l Dtx4 Dusp12 Dusp23 Eaf2 Ebpl Ecd
Ece1 Eci3 Ecpas Edf1 Edn3 Eef1b2 Eef2 Efcab7 Efhd1 Efna1 Efnb1 Eif1a Eif2ak2 Eif3f Eif4b Eif4g1 Eif4h Eif5 Elf4 Elk4 Elmo2 Elovl6 Emc9 Emp1 Enox2
Entpd5 Entpd8 Eny2 Eogt Epb42 Epg5 Epha2 Epn1 Eps15 Erbb2 Erc1 Ercc6 Erg28 Erich4 Espn Esrp2 Etfa Etfbkmt Eva1c Exd1 F3 Fam107b Fam110c Fam169b Fam3b
Fam47e Fam53b Fam98c Fancf Farp2 Fas Fastkd2 Fbp2 Fbxo22 Fbxw5 Fbxw9 Fcho2 Fcsk Fdxr Fgd4 Fgd6 Fgf9 Fhip1b Fhl2 Fkbp1a Flacc1 Flot1 Fmn1 Fmo4 Fos
Foxk1 Foxk2 Foxp1 Frrs1 Frs3 Fryl Fuom Furin Fut7 Fv1 G6pc1 Gabarapl1 Gadd45a Gal3st1 Galr3 Ganab Ganc Gapdh Gapvd1 Gas2 Gas2l1 Gata4 Gba2 Gcat Gcc1
Gcc2 Gcfc2 Gchfr Gcnt4 Gde1 Gdi2 Gga1 Ggcx Ggn Ggnbp2 Ggt1 Ggt6 Gimd1 Gin1 Gins3 Gipc2 Glt28d2 Gltpd2 Glyctk Gm10563 Gm20547 Gm21981 Gm28557 Gm28778 Gm29609
Gm37240 Gm38303 Gm44503 Gm5475 Gm9945 Gmip Gnai2 Gne Gng5 Gnl1 Gnl2 Gnpda1 Golgb1 Golim4 Golt1a Gp6 Gpa33 Gpatch4 Gpr107 Gpr35 Gpsm2 Gpt Gramd1b Gramd1c Gramd2a
Grb7 Grtp1 Gsdme Gsk3a Gsn Gstm3 Gstm4 Gtf2e1 Gtf3a Gtf3c2 Gtpbp2 Gtpbp8 Guca2b Gucd1 Gzf1 H2-Q1 H2-Q2 H2-Q4 H2-T25 H2-T27 H2-T5 H4c1 Hacd2 Hadh Hadha
Hcn1 Hdac11 Hdac4 Hdgfl2 Hdhd3 Hectd1 Hectd2 Herc3 Herpud1 Hes1 Hes6 Hexim2 Hgfac Hic2 Hid1 Hivep1 Hmgcr Hmgcs1 Hnf1a Hnf1b Hnrnpc Hook2 Hpdl Hpgd Hsd17b13
Hspa13 Hus1 Hyal2 Hycc1 Ice2 Icmt Idua Ifi27 Ifi27l2b Ifih1 Ifit3b Ifnar1 Ifngr1 Ifnl3 Ift140 Ift20 Ift46 Igsf23 Igtp Ihh Ik Il11ra1 Il13ra1 Il17rb Il22ra1
Il4ra Ilrun Imp3 Inafm1 Inava Ino80 Ino80c Inpp4a Inpp5a Ints10 Ints8 Irak2 Irf1 Irf2bp2 Irf9 Irgm2 Islr2 Ist1 Isx Itga1 Itga9 Itgb3bp Itgb4 Itgb5 Itih5
Itpka Itpripl1 Itpripl2 Itsn1 Iyd Jade1 Jak1 Kalrn Kbtbd11 Kcnj8 Kdm3a Kdm6b Khdrbs1 Kiaa1522 Kif11 Kif15 Kiss1 Klf4 Klhdc8b Kmo Kmt5a Krt20 Krtap3-1 Kyat1 Kyat3
Lamtor2 Lctl Ldlrad3 Leng9 Lgals2 Lgals3bp Lgals4 Lgalsl Lif Lims1 Litaf Lman1 Lmbrd1 Lmo7 Lpar1 Lpcat3 Lpin3 Lpp Lrp3 Lrp4 Lrrc27 Lrrc66 Lrrc8a Lrrc8b Ltbr
Lypla1 Lysmd4 Lyz1 Lztr1 Mab21l4 Macir Mad2l2 Maf Mafg Maip1 Man2b2 Maoa Map2k4 Map3k10 Mapk1ip1l Mapk6 Mapk8 Mapk9 Mapkapk2 Mapre2 Mcfd2 Mcm10 Mdh1 Mdh1b Med16
Med27 Med6 Megf11 Mep1a Mep1b Mesd Mettl17 Mettl27 Mfn1 Mfsd11 Mgam Mgat3 Mgst2 Mia2 Mical2 Midn Miip Misp Mitd1 Mkks Mkln1 Mkrn1 Mllt11 Mlxipl Mlycd
Mme Mmp24 Mob3c Morn2 Mospd3 Mov10 Mpdu1 Mpz Mpzl2 Mroh7 Mrpl1 Mrpl13 Mrpl30 Mrpl32 Mrpl33 Mrpl34 Mrpl35 Mrpl40 Mrpl44 Mrps18b Ms4a10 Ms4a8a Msh3 Mst1r Mtarc1
Mtarc2 Mtbp Mtfr1l Mtif2 Mtmr11 Mtmr4 Mtmr7 Mtpap Mtrf1l Mttp Mycbp2 Mycbpap Myl4 Myo15b Myo18a Myo1a Myo7a Myo7b Myrfl N4bp2 N4bp2l2 Naa50 Nabp2 Nadsyn1 Naga
Nags Nap1l4 Naprt Nat8f2 Naxd Nbeal2 Ncaph2 Nckap1 Nckap5 Ncoa4 Ndel1 Ndufab1 Ndufaf4 Ndufs1 Ndufs6 Nedd1 Nek2 Nek3 Net1 Neu2 Neurl2 Neurl4 Nfe2l2 Nfia Nfil3
Nfyc Ngef Nherf4 Nisch Nkap Nlrc4 Nme9 Nmi Nop58 Nop9 Nos1ap Nosip Nostrin Npas2 Nprl2 Nqo2 Nr1d2 Nr1h3 Nr1i2 Nr1i3 Nr2f6 Nrap Nrxn2 Nt5c Nudt12
Nudt19 Nuf2 Nup133 Nup54 Nyap1 Odad1 Odad3 Oga Ogfod3 Ogt Oma1 Or52h9 Orc3 Ormdl1 Osbpl6 Oser1 Osr2 Otc Otud7b Otulin Oxr1 P3h4 Pabpc4 Pabpn1 Pacrgl
Pafah1b3 Pafah2 Pag1 Paip2 Pak1ip1 Palb2 Pank2 Park7 Parp11 Patj Pax6 Paxbp1 Pbld1 Pbld2 Pck1 Pcmtd1 Pcnx1 Pcnx3 Pdcd11 Pde11a Pde8b Pdgfc Pdia5 Pdzk1 Perp
Pex1 Pex11b Pex11g Pfkp Pgm1 Pgrmc1 Phf10 Phf7 Phgr1 Pigg Pigl Pigm Pih1d1 Pik3r2 Pinlyp Pklr Pkn2 Pkp4 Pla2g2e Plag1 Plec Plekha7 Plekhg6 Plekhj1 Plekhs1
Plin2 Plk5 Plpp1 Pls1 Plscr1l1 Plscr2 Plscr3 Pm20d1 Pmf1 Pms1 Pnrc2 Podn Pold2 Pold3 Polr2a Polr2b Pou6f1 Ppdpf Ppie Ppif Ppme1 Ppp1r10 Ppp1r14d Ppp1r16a Ppp1r18
Ppp4r3a Ppp5c Ppt2 Prag1 Prap1 Preb Prickle4 Prkar1b Prkca Prkcsh Proc Proz Prpf18 Prpf4 Prpf40a Prr3 Prrg2 Prrx1 Prss30 Prxl2a Psma2 Psma4 Psmd3 Pstk Pstpip2
Ptbp1 Ptbp3 Ptms Ptpa Ptpn3 Ptpn6 Ptprd Ptpre Ptprh Pts Pttg1ip Pus10 Pxdc1 Pxn Pxylp1 Pyroxd1 Qars1 Qdpr Rab11a Rab11b Rab17 Rab20 Rab30 Rab40b Rab43
Rad51 Rad54b Rad54l2 Rad9b Raf1 Ralgds Ran Rapgef1 Rarg Rars2 Rasl10b Rasl2-9 Rassf1 Rassf7 Rbak Rbbp5 Rbks Rbl1 Rbm15 Rbm34 Rbm47 Rbm48 Rbm4b Rbp2 Rcbtb1
Rcc1 Rcc1l Rcor3 Rdh10 Rdh16f2 Rdh5 Rdh7 Rdh9 Relch Resf1 Rest Rffl Rgp1 Rgs12 Rgs3 Rhobtb1 Rhpn1 Riok2 Rmdn3 Rmi1 Rmnd1 Rnasel Rnd2 Rnf103 Rnf11
Rnf121 Rnf128 Rnf7 Rnps1 Rock2 Rogdi Rpl15 Rpl22 Rpl7 Rprd1b Rps27l Rps3a1 Rps5 Rragc Rras2 Rrp36 Rsbn1l Rsph10b Rsrp1 Rufy1 Rusf1 Rwdd2b Rxra Sardh Saxo2
Sbf1 Scmh1 Sco1 Scp2 Scpep1 Scrn2 Sdc1 Sde2 Sdhc Sec14l1 Sec16a Sec16b Sec22c Sec24a Sec61a2 Sectm1b Seh1l Sel1l3 Selenbp1 Selenoi Selenop Sema4a Sema6a Senp1 Sepsecs
Serpine1 Sertad2 Sesn1 Setd3 Sf1 Sf3a2 Sf3b6 Sgk1 Sgk3 Sgms1 Sgpl1 Sgpp2 Sh3gl2 Sin3a Sipa1l3 Ski Slain2 Slc10a5 Slc12a7 Slc16a1 Slc16a3 Slc18b1 Slc1a4 Slc23a2 Slc25a14
Slc25a25 Slc25a3 Slc25a5 Slc26a6 Slc28a1 Slc2a5 Slc2a7 Slc2a9 Slc30a1 Slc30a2 Slc35a3 Slc35a4 Slc35b1 Slc35h1 Slc36a1 Slc38a6 Slc3a1 Slc41a2 Slc43a2 Slc47a1 Slc4a2 Slc51a Slc5a1 Slc5a11 Slc5a12
Slc5a4a Slc5a4b Slc5a6 Slc5a8 Slc5a9 Slc6a19 Slc6a8 Slc7a15 Slc7a7 Slc9a2 Slc9a3 Slco2a1 Slfn2 Slx4ip Smad7 Smarcc1 Smarcd2 Smim15 Smim7 Smu1 Snai3 Snap23 Snrpc Snx1 Snx20
Socs2 Sp1 Spaca7b Spata1 Spata13 Spats2l Spdye4b Specc1l Spg7 Sphk1 Spink1 Spns2 Spred3 Sptlc1 Sqor Sra1 Src Srsf2 Ssbp2 Ssu72 Stk24 Stoml1 Strap Strn Stub1
Stx16 Stx3 Stx4a Stxbp2 Stxbp6 Sucla2 Sult1b1 Sult2b1 Sun3 Susd2 Susd3 Syne2 Syngr4 Synpo2l Taco1 Taok3 Tap1 Tap2 Tapbp Tbc1d1 Tbc1d14 Tbccd1 Tbcd Tbcel Tcerg1
Tcf12 Tcf25 Tcf3 Tcf7 Tchp Tcn2 Tdrd3 Tec Ten1 Tepsin Tfrc Tg Tgfbi Timm13 Timm17a Tiprl Tjap1 Tjp1 Tkfc Tkt Tlcd4 Tldc2 Tm4sf20 Tm4sf5 Tm6sf2
Tmbim1 Tmbim6 Tmc4 Tmc5 Tmc6 Tmc8 Tmcc3 Tmem101 Tmem106a Tmem117 Tmem120a Tmem139 Tmem143 Tmem147 Tmem150b Tmem165 Tmem177 Tmem184a Tmem236 Tmem238l Tmem253 Tmem37 Tmem38a Tmem51 Tmem82
Tmem86b Tmem87a Tmigd1 Tmt1b Tnfaip3 Tnfaip8l2 Tnfrsf1a Tnfsf10 Tnk1 Tnnt1 Tnpo3 Tnrc18 Tob2 Tom1l1 Top1 Top2b Tpcn1 Tpcn2 Tpd52 Tpi1 Tprn Tpt1 Trabd2b Trafd1 Traj3
Traj4 Traj56 Traj57 Trappc9 Treh Trim28 Trim7 Trmt44 Trmt5 Trp53rkb Trpm5 Tsg101 Tsr1 Ttc27 Ttc33 Tti1 Ttk Ttll5 Ttn Tuba1c Tuft1 Tulp4 Txn2 Txndc12 Txndc15
Tyw5 Tzmp1 Uap1l1 Ubap2l Ubash3b Ube2c Ube2f Ube2i Ube3a Ube4a Ubqln1 Ucp2 Ugdh Ulk2 Unc93a Unc93a2 Upp1 Uqcc6 Uso1 Usp3 Usp5 Vapa Vav3 Vcpip1 Vcpkmt
Vil1 Vps26a Vps26c Vps51 Wapl Wasf2 Washc4 Wdcp Wdfy1 Wdr11 Wdr44 Wdtc1 Wee1 Wfs1 Whamm Wipf3 Xdh Xkr5 Xpnpep2 Xrcc1 Ylpm1 Zbtb33 Zbtb40 Zbtb7a Zbtb7b
Zc3h6 Zcchc8 Zdhhc12 Zfp1 Zfp110 Zfp112 Zfp292 Zfp354a Zfp36l2 Zfp607b Zfp69 Zfp696 Zfp706 Zfp708 Zfp784 Zfp827 Zfp830 Zfp865 Zfp872 Zfp92 Zfp93 Zfp948 Zfp956 Zfpm1 Zhx2
Zkscan1 Zmat1 Zyx
